MED23 (Homo sapiens): relations recorded in curated interaction databases

MED23 interacts with ABCE1 (BioGRID) [PMID 25659154]; ACAD8 (HPRD) [PMID 10235267]; ADAMTS6 (BIND) [PMID 15893730]; AGK (IntAct/BioGRID) [PMID 25281560]; AP2A1 (IntAct/BioGRID) [PMID 25281560]; APBB3 (HPRD) [PMID 12421765]; APC (BIND) [PMID 15893730]; AR (BioGRID) [PMID 35785414]; ATP5IF1 (IntAct/BioGRID) [PMID 25281560]; BAG6 (IntAct/BioGRID) [PMID 25281560]; BCL6 (IntAct/BioGRID) [PMID 16147992]; BNIP1 (BIND) [PMID 15893730]; BRD3 (BioGRID) [PMID 30554943]; BRD4 (BioGRID) [PMID 30554943, 32416067, 33567268]; BRD8 (BIND) [PMID 15893730]; C1QTNF2 (BIND) [PMID 15893730]; C3 (IntAct/BioGRID) [PMID 25281560]; C9orf78 (BioGRID) [PMID 35241646]; CAMK2A (BIND) [PMID 15893730]; CAP2 (IntAct/BioGRID) [PMID 25281560]; CBX4 (HPRD) [PMID 15175163]; CCAT1 (BioGRID) [PMID 34431227]; CCNB1 (BIND) [PMID 15893730]; CCNC (IntAct/BioGRID/HPRD) [PMID 15175163, 24981860, 25281560, 26186194, 28514442, 33961781]; CCNH (IntAct) [PMID 33707221].
MED23 interacts with CCNO (BIND) [PMID 15893730]; CDK11B (HPRD) [PMID 15175163]; CDK19 (IntAct/BioGRID) [PMID 15175163, 23602568, 24981860, 26186194, 28514442, 32707033 and 1 more]; CDK7 (BIND/IntAct) [PMID 15893730, 33707221]; CDK8 (IntAct/DIP/BioGRID/HPRD) [PMID 10353252, 11416138, 11867769, 15175163, 18418385, 20098423 and 9 more]; CEBPB (BioGRID/HPRD) [PMID 14759369]; CEP76 (IntAct/BioGRID) [PMID 25281560]; CFTR (IntAct) [PMID 36012204]; CNP (IntAct/BioGRID) [PMID 25281560]; COPS2 (BioGRID) [PMID 17438371]; CORO1C (IntAct/BioGRID) [PMID 25281560]; CPSF7 (IntAct/BioGRID) [PMID 25281560]; CREBBP (IntAct/BioGRID) [PMID 25281560]; CRIPT (IntAct/BioGRID) [PMID 25281560]; CSF2 (BIND) [PMID 15893730]; CSNK2A2 (IntAct/BioGRID) [PMID 25281560]; CTBP1 (IntAct/BioGRID) [PMID 25281560]; CTBP2 (IntAct/BioGRID) [PMID 25281560]; CTDP1 (BioGRID) [PMID 16239144]; CYCS (IntAct/BioGRID) [PMID 25281560]; DCAF12 (BioGRID) [PMID 37689310]; DCAF7 (IntAct/BioGRID) [PMID 25281560]; DIAPH1 (IntAct/BioGRID) [PMID 25281560]; DOCK7 (IntAct/BioGRID) [PMID 25281560]; DUSP1 (BIND) [PMID 15893730].
MED23 interacts with DYRK1A (IntAct/BioGRID) [PMID 25281560]; DYRK1B (IntAct/BioGRID) [PMID 25281560]; EGR1 (BIND) [PMID 15893730]; EHMT2 (BioGRID) [PMID 18691967]; ELAVL1 (BioGRID) [PMID 19322201]; ELF3 (BioGRID/HPRD) [PMID 12242338, 12708845, 15025473, 23464919]; ENY2 (IntAct/BioGRID) [PMID 25281560]; EP300 (IntAct/BioGRID) [PMID 25281560, 35831314]; EP400 (IntAct/BioGRID) [PMID 25281560]; EPAS1 (BioGRID) [PMID 23275444]; EPC1 (IntAct/BioGRID) [PMID 25281560]; EPC2 (IntAct/BioGRID) [PMID 25281560]; ERCC2 (IntAct) [PMID 33707221]; ERCC3 (IntAct) [PMID 33707221]; ERCC8 (BIND) [PMID 15893730]; ESR1 (IntAct/BioGRID) [PMID 11867769, 31527615]; ESR2 (IntAct/BioGRID) [PMID 11867769, 21182203, 29509190]; ETS1 (BioGRID) [PMID 15572696]; EXOSC8 (IntAct/BioGRID) [PMID 25281560]; FAM131B (BioGRID) [PMID 25281560]; FBRS (IntAct/BioGRID) [PMID 25281560]; FBXL19 (BioGRID) [PMID 33961781]; FBXW7 (BioGRID) [PMID 23322298]; FGF1 (BIND) [PMID 15893730]; FGFR4 (BIND) [PMID 15893730].
MED23 interacts with FOXD1 (BIND) [PMID 15893730]; FOXJ3 (IntAct/HPRD) [PMID 12421765]; FST (BIND) [PMID 15893730]; GALNT10 (BIND) [PMID 15893730]; GLRX (BIND) [PMID 15893730]; GLUD1 (BioGRID) [PMID 35831314]; GNG12 (IntAct/BioGRID) [PMID 25281560]; GPR17 (BioGRID) [PMID 33961781]; GPR182 (BioGRID) [PMID 33961781]; GTF2A1 (IntAct) [PMID 33707221]; GTF2A2 (IntAct) [PMID 33707221]; GTF2B (IntAct) [PMID 33707221]; GTF2E1 (IntAct) [PMID 33707221]; GTF2E2 (IntAct) [PMID 33707221]; GTF2F1 (IntAct) [PMID 33707221]; GTF2F2 (IntAct) [PMID 33707221]; GTF2H1 (IntAct) [PMID 33707221]; GTF2H2 (IntAct) [PMID 33707221]; GTF2H3 (IntAct) [PMID 33707221]; GTF2H4 (IntAct) [PMID 33707221]; GTF2H5 (IntAct) [PMID 33707221]; HACD3 (IntAct/BioGRID) [PMID 25281560]; HADHA (IntAct/BioGRID) [PMID 25281560]; HADHB (IntAct/BioGRID) [PMID 25281560]; HARS2 (BioGRID) [PMID 35831314].
MED23 interacts with HAVCR1 (BIND) [PMID 15893730]; HDAC3 (BIND) [PMID 15893730]; HIF1A (IntAct/BioGRID) [PMID 23746844]; HLA-B (BioGRID) [PMID 33961781]; HMBOX1 (IntAct/BioGRID) [PMID 25281560]; HNF4A (BIND/BioGRID) [PMID 12089346, 14988562]; HSPA12A (BioGRID) [PMID 35831314]; IL3 (BIND) [PMID 15893730]; IL4 (BIND) [PMID 15893730]; IL5 (BIND) [PMID 15893730]; IL9 (BIND) [PMID 15893730]; IRF1 (BIND) [PMID 15893730]; KARS1 (IntAct/BioGRID) [PMID 25281560]; KAT2A (IntAct) [PMID 18418385]; KAT2B (IntAct/BioGRID) [PMID 25281560]; KAT5 (IntAct/BioGRID) [PMID 25281560]; KDF1 (BioGRID) [PMID 32239614]; KDM1A (IntAct/BioGRID) [PMID 25281560]; LCP1 (IntAct/BioGRID) [PMID 25281560]; LSR (IntAct/BioGRID) [PMID 25281560]; LTBP1 (IntAct/BioGRID) [PMID 25281560]; MAP3K1 (BIND) [PMID 15893730]; MAP7 (IntAct/BioGRID) [PMID 25281560]; MBIP (IntAct/BioGRID) [PMID 25281560]; MECOM (IntAct/BioGRID) [PMID 25281560].
MED23 interacts with MED1 (IntAct/DIP/BioGRID/HPRD) [PMID 10235267, 15175163, 15989967, 18418385, 20098423, 20133760 and 4 more]; MED10 (IntAct/BioGRID) [PMID 14576168, 15175163, 15989967, 24882805, 25281560, 26344197 and 3 more]; MED11 (IntAct/BioGRID/HPRD) [PMID 15175163, 24882805, 33707221, 33961781, 35271311]; MED12 (IntAct/DIP/BioGRID/HPRD) [PMID 10235267, 15175163, 18418385, 20098423, 20133760, 25281560 and 3 more]; MED12L (BioGRID) [PMID 24981860, 33961781]; MED13 (IntAct/DIP/BioGRID/HPRD) [PMID 10235267, 12421765, 15175163, 18418385, 20098423, 24981860 and 3 more]; MED13L (IntAct/BioGRID) [PMID 15175163, 24981860, 25281560, 33961781]; MED14 (IntAct/DIP/BioGRID/HPRD) [PMID 9989412, 10235267, 15175163, 18418385, 20098423, 24882805 and 5 more]; MED15 (IntAct/DIP/BioGRID/HPRD) [PMID 10235267, 14657022, 15175163, 18418385, 20098423, 24882805 and 4 more]; MED16 (IntAct/DIP/BioGRID/HPRD) [PMID 15175163, 18418385, 20098423, 24882805, 24981860, 25281560 and 2 more]; MED17 (IntAct/DIP/BioGRID/HPRD) [PMID 15175163, 18418385, 20098423, 24882805, 25281560, 33707221 and 2 more]; MED18 (IntAct/BioGRID/HPRD) [PMID 15175163, 20133760, 24882805, 25281560, 26344197, 28514442 and 3 more]; MED19 (IntAct/BioGRID/HPRD) [PMID 14576168, 15175163, 21729782, 24882805, 25281560, 26186194 and 4 more]; MED20 (IntAct/BioGRID/HPRD) [PMID 15175163, 24882805, 25281560, 33707221, 33961781, 35271311]; MED21 (IntAct/BioGRID/HPRD) [PMID 15175163, 24882805, 24981860, 25281560, 28514442, 33707221 and 2 more]; MED22 (IntAct/BioGRID/HPRD) [PMID 15175163, 24882805, 25281560, 26344197, 33707221, 33961781]; MED24 (IntAct/DIP/BioGRID/HPRD) [PMID 15175163, 18418385, 20098423, 24882805, 25281560, 26344197 and 2 more]; MED25 (IntAct/DIP/BioGRID/HPRD) [PMID 10235267, 14657022, 15175163, 20098423, 24882805, 25281560 and 4 more]; MED26 (IntAct/DIP/BioGRID/HPRD) [PMID 15175163, 20098423, 21729782, 24882805, 33961781]; MED27 (IntAct/BioGRID) [PMID 15175163, 24882805, 25281560, 33707221, 33961781, 35271311]; MED28 (IntAct/BioGRID/HPRD) [PMID 15175163, 20133760, 24882805, 33707221, 33961781, 35271311]; MED29 (IntAct/BioGRID/HPRD) [PMID 15175163, 24882805, 25281560, 33707221, 33961781, 35271311]; MED30 (IntAct/BioGRID/HPRD) [PMID 15175163, 18691967, 24882805, 25281560, 33707221, 33961781]; MED31 (IntAct/BioGRID/HPRD) [PMID 15175163, 24882805, 24981860, 25281560, 33707221, 33961781 and 1 more]; MED4 (IntAct/BioGRID/HPRD) [PMID 15175163, 21293490, 24882805, 25281560, 33707221, 33961781 and 1 more].
MED23 interacts with MED6 (IntAct/BioGRID/HPRD) [PMID 10235267, 10993082, 15175163, 24882805, 25281560, 33707221 and 2 more]; MED7 (IntAct/BioGRID/HPRD) [PMID 15175163, 24882805, 24981860, 26186194, 28514442, 33707221 and 1 more]; MED8 (IntAct/BioGRID/HPRD) [PMID 10235267, 15175163, 24882805, 25281560, 33707221, 33961781 and 1 more]; MED9 (IntAct/BioGRID/HPRD) [PMID 14638676, 15175163, 24882805, 25281560, 33707221, 35271311]; MICU1 (HPRD) [PMID 10235267]; MNAT1 (IntAct) [PMID 33707221]; MRGBP (IntAct/BioGRID) [PMID 25281560]; MSX2 (BIND) [PMID 15893730]; NCAPG (IntAct/BioGRID) [PMID 25281560]; NCBP1 (IntAct/BioGRID) [PMID 25281560]; NCOA2 (IntAct/BioGRID) [PMID 25281560]; NCOA6 (BioGRID/HPRD) [PMID 10823961]; NEURL4 (IntAct) [PMID 29426014]; NIPBL (BioGRID) [PMID 20720539]; NOTCH1 (IntAct/BioGRID) [PMID 23022380]; NPM1 (BIND) [PMID 15893730]; NR1I3 (IntAct/BioGRID) [PMID 26186194, 28514442, 33961781]; NTRK1 (BioGRID) [PMID 25921289]; NUDCD1 (IntAct) [PMID 29021621]; OPA1 (BioGRID) [PMID 35831314]; P4HA2 (BIND) [PMID 15893730]; PARP1 (BioGRID) [PMID 16204234, 35831314]; PAXIP1 (IntAct/BioGRID) [PMID 25281560]; PCDHGA7 (BIND) [PMID 15893730]; PDLIM4 (BIND) [PMID 15893730].
MED23 interacts with PDXP (BioGRID) [PMID 22939629]; PGRMC1 (IntAct/BioGRID) [PMID 25281560]; PHB1 (IntAct/BioGRID) [PMID 25281560]; PHKB (IntAct/BioGRID) [PMID 25281560]; PHKG2 (IntAct/BioGRID) [PMID 25281560]; PLEKHA4 (BioGRID) [PMID 31091453]; PML (BioGRID) [PMID 34795231]; POLDIP2 (IntAct/BioGRID) [PMID 25281560]; POLR2A (IntAct/BioGRID) [PMID 25281560, 33707221]; POLR2B (IntAct) [PMID 33707221]; POLR2C (IntAct) [PMID 33707221]; POLR2D (IntAct) [PMID 33707221]; POLR2E (IntAct) [PMID 33707221]; POLR2F (IntAct) [PMID 33707221]; POLR2G (IntAct) [PMID 33707221]; POLR2H (IntAct) [PMID 33707221]; POLR2I (IntAct) [PMID 33707221]; POLR2J (IntAct) [PMID 33707221]; POLR2K (IntAct) [PMID 33707221]; POLR2L (IntAct) [PMID 33707221]; POU4F3 (BIND) [PMID 15893730]; PPP1CB (IntAct/BioGRID) [PMID 25281560]; PPP1R10 (IntAct/BioGRID) [PMID 25281560]; PPP1R12A (IntAct/BioGRID) [PMID 25281560]; PPP1R9B (IntAct/BioGRID) [PMID 25281560].
MED23 interacts with PSMA2 (IntAct/BioGRID) [PMID 25281560]; PSMB10 (BioGRID) [PMID 35271311]; PSMC3IP (BioGRID) [PMID 35271311]; PSMD10 (IntAct/BioGRID) [PMID 25281560]; PSMD6 (IntAct/BioGRID) [PMID 25281560]; PSMD7 (IntAct/BioGRID) [PMID 25281560]; PTCD3 (IntAct/BioGRID) [PMID 25281560]; PUM2 (IntAct/HPRD) [PMID 12421765]; PUM3 (IntAct/BioGRID) [PMID 25281560]; QKI (BioGRID) [PMID 20133760]; QPCT (IntAct/BioGRID) [PMID 25281560]; RAD50 (BIND/IntAct/BioGRID) [PMID 15893730, 25281560]; RAF1 (IntAct) [PMID 37045861]; RB1 (IntAct/BioGRID) [PMID 25281560]; RBBP5 (BioGRID) [PMID 37689310]; RBM14 (IntAct/BioGRID) [PMID 25281560, 35831314]; RBM15 (IntAct/BioGRID) [PMID 25281560]; RBPJ (IntAct/BioGRID) [PMID 25281560]; RCOR1 (IntAct/BioGRID) [PMID 25281560]; RELA (BioGRID) [PMID 10235267, 35831314]; RHOBTB3 (BIND) [PMID 15893730]; RING1 (IntAct/BioGRID) [PMID 25281560]; RIOK1 (IntAct/BioGRID) [PMID 25281560, 29384474]; RNF20 (IntAct/BioGRID) [PMID 25281560]; RNF4 (BioGRID) [PMID 29180619].
MED23 interacts with ROCK1 (IntAct/BioGRID) [PMID 25281560]; RSRC2 (IntAct/BioGRID) [PMID 25281560]; RXRA (BioGRID) [PMID 35831314]; SCN3B (IntAct/BioGRID) [PMID 28514442, 33961781]; SEC16A (IntAct/BioGRID) [PMID 25281560]; SEC61B (IntAct/BioGRID) [PMID 25281560]; SGCA (BioGRID) [PMID 26186194]; SIRT6 (BioGRID) [PMID 34244565]; SLC22A4 (BIND) [PMID 15893730]; SLC22A5 (BIND) [PMID 15893730]; SMAD4 (BioGRID) [PMID 35831314]; SNRPG (IntAct/BioGRID) [PMID 25281560]; SPC24 (IntAct/BioGRID) [PMID 25281560]; SPEN (IntAct/BioGRID) [PMID 25281560]; SREBF1 (BioGRID) [PMID 10235267, 11834832, 16799563]; SRP54 (IntAct/BioGRID) [PMID 25281560]; SRRM1 (IntAct/BioGRID) [PMID 25281560]; SSR1 (IntAct/BioGRID) [PMID 25281560]; STAU1 (BioGRID) [PMID 30948266]; STN1 (BioGRID) [PMID 20133760]; SUPT20H (IntAct/BioGRID) [PMID 25281560]; TACC2 (HPRD) [PMID 15175163]; TADA2A (BioGRID) [PMID 20508642]; TAF1 (BIND) [PMID 12808131]; TAF6L (IntAct/BioGRID) [PMID 25281560].
MED23 interacts with TAF7 (BIND) [PMID 15893730]; TBP (IntAct) [PMID 33707221]; TCEA1 (IntAct/BioGRID) [PMID 25281560]; TCF7 (BIND) [PMID 15893730]; TCL1B (BioGRID) [PMID 26186194]; TIPARP (BioGRID) [PMID 35439318]; TLE3 (BioGRID) [PMID 37689310]; TNRC6A (BioGRID) [PMID 28813667]; TNRC6B (IntAct/BioGRID) [PMID 25281560]; TP53 (BioGRID) [PMID 34795231]; TRA2B (IntAct/BioGRID) [PMID 25281560]; TRIM37 (BioGRID) [PMID 32908313]; TRIM67 (BioGRID) [PMID 36215168]; TRIP4 (BioGRID) [PMID 20133760]; TRRAP (IntAct/BioGRID) [PMID 18418385]; TTC28 (IntAct/BioGRID) [PMID 25281560]; TUBA1A (IntAct/BioGRID) [PMID 25281560]; VCPIP1 (IntAct/BioGRID) [PMID 25281560]; VDAC2 (IntAct/BioGRID) [PMID 25281560]; VDR (BioGRID) [PMID 10235266, 10753860]; VPS18 (IntAct/BioGRID) [PMID 25281560]; WDTC1 (IntAct) [PMID 12421765]; WEE2-AS1 (BioGRID) [PMID 36168628]; WTAP (IntAct/BioGRID) [PMID 25281560]; XRCC6 (BioGRID) [PMID 35831314].
MED23 interacts with YEATS4 (IntAct/BioGRID) [PMID 25281560]; ZC3H13 (BioGRID) [PMID 20133760]; ZNF366 (BIND) [PMID 15893730]; ZNF503 (IntAct/BioGRID) [PMID 25281560]; ZNF516 (IntAct/BioGRID) [PMID 25281560]; ZNF592 (IntAct/BioGRID) [PMID 25281560]; ZNF608 (IntAct/BioGRID) [PMID 25281560]; ZNF687 (IntAct/BioGRID) [PMID 25281560]; ZNF703 (IntAct/BioGRID) [PMID 25281560].
MED23 is in a complex with ACAD8 (CORUM) [PMID 10235267]; CCNC (CORUM) [PMID 9734358, 10353252, 11416138, 11834832, 11867769, 15175163]; CDK19 (CORUM) [PMID 15175163]; CDK8 (CORUM) [PMID 9734358, 10353252, 11416138, 11834832, 11867769, 14657022 and 1 more]; EP300 (CORUM) [PMID 11867769]; ESR1 (CORUM) [PMID 11867769, 11931763]; ESR2 (CORUM) [PMID 11867769]; KAT2A (CORUM) [PMID 11931763]; MED1 (IntAct/CORUM) [PMID 9637681, 9989412, 10235266, 10235267, 10377381, 11834832 and 7 more]; MED10 (IntAct/CORUM) [PMID 9734358, 11867769, 14576168, 14681455, 15175163, 35725906]; MED11 (IntAct/CORUM) [PMID 14576168, 14681455, 15175163, 35725906]; MED12 (CORUM) [PMID 9637681, 10235266, 10235267, 11834832, 11867769, 11931763 and 2 more]; MED13 (CORUM) [PMID 9637681, 10235266, 10235267, 11834832, 11867769, 11931763 and 3 more]; MED13L (CORUM) [PMID 14576168, 15175163]; MED14 (IntAct/CORUM) [PMID 9637681, 9734358, 9989412, 10235266, 10235267, 10377381 and 10 more]; MED15 (IntAct/CORUM) [PMID 10235267, 11834832, 14576168, 14657022, 14681455, 15175162 and 2 more]; MED16 (IntAct/CORUM) [PMID 9637681, 10235266, 11867769, 11931763, 14576168, 14657022 and 4 more]; MED17 (IntAct/CORUM) [PMID 9637681, 9989412, 10235266, 10235267, 10377381, 11834832 and 8 more]; MED18 (IntAct/CORUM) [PMID 14576168, 14681455, 15175162, 15175163, 35725906]; MED19 (IntAct/CORUM) [PMID 14576168, 14681455, 15175163, 35725906]; MED20 (IntAct/CORUM) [PMID 11867769, 14576168, 14681455, 15175163, 35725906]; MED21 (IntAct/CORUM) [PMID 9734358, 11834832, 11867769, 14576168, 14681455, 15175163 and 1 more]; MED22 (IntAct/CORUM) [PMID 14576168, 14681455, 15175163, 35725906]; MED24 (IntAct/CORUM) [PMID 9637681, 9989412, 10235266, 10235267, 10377381, 11834832 and 7 more]; MED25 (IntAct/CORUM) [PMID 10235267, 11834832, 14576168, 14657022, 14681455, 15175163 and 1 more].
MED23 is in a complex with MED26 (IntAct/CORUM) [PMID 9637681, 9989412, 10235266, 10235267, 10377381, 11834832 and 5 more]; MED27 (IntAct/CORUM) [PMID 9989412, 10377381, 14576168, 14681455, 15175163, 35725906]; MED28 (IntAct/CORUM) [PMID 14681455, 15175163, 35725906]; MED29 (IntAct/CORUM) [PMID 14576168, 14681455, 15175163, 35725906]; MED30 (IntAct/CORUM) [PMID 14576168, 14681455, 15175163, 35725906]; MED31 (IntAct/CORUM) [PMID 14576168, 14681455, 15175163, 35725906]; MED4 (IntAct/CORUM) [PMID 9637681, 10235266, 10235267, 14576168, 14681455, 15175162 and 2 more]; MED6 (IntAct/CORUM) [PMID 9637681, 9734358, 10235266, 10235267, 11416138, 11834832 and 7 more]; MED7 (IntAct/CORUM) [PMID 9637681, 9989412, 10235266, 10235267, 10353252, 10377381 and 8 more]; MED8 (IntAct/CORUM) [PMID 10235267, 14576168, 14681455, 15175163, 35725906]; MED9 (IntAct/CORUM) [PMID 14681455, 15175163, 35725906]; NCOA1 (CORUM) [PMID 11867769]; OPA1 (CORUM) [PMID 14576168]; RXRB (CORUM) [PMID 9637681, 10235266]; TRRAP (CORUM) [PMID 11931763]; VDR (CORUM) [PMID 9637681, 10235266].